Relations of Homo sapiens NANOS3 in curated interaction databases, through Pathway Commons

NANOS3 interacts with AURKB (BioGRID) [PMID 31586073]; CHMP4B (BioGRID) [PMID 31586073]; CIB3 (IntAct/BioGRID) [PMID 32296183]; CIT (BioGRID) [PMID 31586073]; CNOT1 (BioGRID) [PMID 24736845]; CNOT3 (BioGRID) [PMID 24736845]; IMP3 (IntAct/BioGRID) [PMID 32296183]; KIF14 (BioGRID) [PMID 31586073]; KIF20A (BioGRID) [PMID 31586073]; MLH1 (IntAct/BioGRID) [PMID 32296183]; PRC1 (BioGRID) [PMID 31586073]; PSMB1 (IntAct/BioGRID) [PMID 32296183]; PUM2 (BioGRID) [PMID 18089289]; SIAH1 (BioGRID) [PMID 30269240]; TEKT4 (IntAct/BioGRID) [PMID 32296183].